lateral mesoderm morphogenesis
Danio rerio, ZFIN single-gene phenotypes, by affected structure or process

The process in which the anatomical structures of the lateral mesoderm are generated and organized.

Identifier: GO:0048369
Synonyms: lateral plate mesoderm morphogenesis
Parent terms: is a mesoderm morphogenesis; is a mesenchyme morphogenesis; part of lateral mesoderm development
Child terms with annotated genes: lateral mesoderm formation (1)
Aspect: biological process

Genes whose perturbation gives this phenotype (3):
- noto (notochord homeobox): (decreased process quality) pd24Tg + MO3-noto ZDB-PUB-130709-51
- tbxta (T-box transcription factor Ta): (decreased process quality) pd24Tg + MO1-tbxta ZDB-PUB-130709-51
- lamb1a (laminin subunit beta 1a): (decreased process quality) lamb1a<s804/s804> ZDB-PUB-130709-51; (decreased process quality) lamb1a<s804/s804>; pd24Tg ZDB-PUB-130709-51; (decreased process quality) pd24Tg + MO2-lamb1a ZDB-PUB-130709-51

Further genes annotated to more specific terms (1):
- osr1 (odd-skipped related transcription factor 1)
